Phenotype: decreased protein localization to telomere
Species: Schizosaccharomyces pombe
Database: PomBase single-locus phenotype annotations
Description: A cell phenotype observed in the vegetative growth phase of the life cycle in which the localization of a protein to the telomere of a chromosome is decreased.
Identifier: FYPO:0003803
Synonyms: decreased protein localisation to telomere; decreased protein localization to chromosome, telomeric region; decreased protein localization to telomere during vegetative growth; decreased protein localization to telomeric region; reduced protein localization to telomere
Parent terms: is a abnormal protein localization during vegetative growth

Genes whose perturbation gives this phenotype (19):
- sde2 (splicing regulator Sde2): sde2delta (deletion, Chromatin immunoprecipitation experiment) PMID:21333630
- poz1 (protein Poz1): poz1deltaN (partial_amino_acid_deletion, Not assayed or wild type, Chromatin immunoprecipitation experiment) PMID:29149597; poz1-L14R (amino_acid_mutation, Not assayed or wild type, Chromatin immunoprecipitation experiment) PMID:29149597
- cut3 (condensin complex SMC subunit Smc4): cut3-477 (amino_acid_mutation, Not assayed or wild type, microscopy) PMID:20709788
- ccq1 (shelterin complex HEAT repeat subunit Ccq1): ccq1-F157A,K174E (amino_acid_mutation, Not assayed or wild type, Chromatin immunoprecipitation experiment) PMID:26365187; ccq1delta (deletion, Chromatin immunoprecipitation experiment) PMID:25330395; ccq1delta (deletion, Chromatin immunoprecipitation experiment) PMID:29422503
- ssu72 (RNA polymerase II CTD phosphatase Ssu72): ssu72delta (deletion, Chromatin immunoprecipitation experiment) PMID:30796050
- trt1 (telomerase reverse transcriptase Trt1): trt1delta::his3+ (disruption, Null, Chromatin immunoprecipitation experiment) PMID:29422503
- stn1 (telomere cap complex subunit Stn1): stn1-226 (amino_acid_mutation, Not assayed or wild type, Chromatin immunoprecipitation experiment) PMID:29774234; stn1-S74D (amino_acid_mutation, Not assayed or wild type, Chromatin immunoprecipitation experiment) PMID:30796050
- taz1 (telomere length regulator): taz1delta (deletion, Chromatin immunoprecipitation experiment) PMID:31289327
- est1 (telomerase regulator Est1): est1delta (deletion, Chromatin immunoprecipitation experiment) PMID:29422503
- tel2 (TTT co-chaperone complex LRR repeat subunit Tel2): tel2-C307Y (amino_acid_mutation, Not assayed or wild type, Chromatin immunoprecipitation experiment) PMID:31332096
- pof8 (LARP7 family RNA-binding protein Pof8/Lar7): pof8-R343A (amino_acid_mutation, Not assayed or wild type, Chromatin immunoprecipitation experiment) PMID:29422503; pof8-[delta390-402] (partial_amino_acid_deletion, Not assayed or wild type, Chromatin immunoprecipitation experiment) PMID:29422503; pof8-Y330A (amino_acid_mutation, Not assayed or wild type, Chromatin immunoprecipitation experiment) PMID:29422503; 2 more
- cut14 (condensin complex SMC subunit Smc2): cut14-208 (amino_acid_mutation, Not assayed or wild type, microscopy) PMID:20709788
- rad3 (ATR checkpoint kinase Rad3): rad3(1-1476) (partial_amino_acid_deletion, Not assayed or wild type, Chromatin immunoprecipitation experiment) PMID:20140190
- tpz1 (telomere-protecting protein): tpz1-W498R,I501R (amino_acid_mutation, Knockdown, Chromatin immunoprecipitation experiment) PMID:25330395; tpz1-I77R (amino_acid_mutation, Not assayed or wild type, Chromatin immunoprecipitation experiment) PMID:27253066; tpz1-R81E (amino_acid_mutation, Not assayed or wild type, Chromatin immunoprecipitation experiment) PMID:27253066; 4 more
- rap1 (telomere-binding protein Rap1): rap1-S496A (amino_acid_mutation, Not assayed or wild type, Chromatin immunoprecipitation experiment) PMID:31131414; rap1-7A (amino_acid_mutation, Not assayed or wild type, Chromatin immunoprecipitation experiment) PMID:31131414
- ter1 (ncRNA): ter1-STEloop (nucleotide_mutation, Overexpression, Chromatin immunoprecipitation experiment) PMID:26305931; ter1-delta(25-1135)::ura4+-tk (partial_nucleotide_deletion, Null, Chromatin immunoprecipitation experiment) PMID:29422503; ter1delta (deletion, Chromatin immunoprecipitation experiment) PMID:29422503
- dna2 (DNA replication endonuclease-helicase Dna2): dna2-C2 (amino_acid_mutation, Not assayed or wild type, Chromatin immunoprecipitation experiment) PMID:15485922
- nbs1 (Mre11 complex BRCT domain subunit Nbs1): nbs1delta (deletion, Chromatin immunoprecipitation experiment) PMID:20140190
- rif1 (telomere length regulator Rif1): rif1-PP1 (amino_acid_mutation, Not assayed or wild type, Chromatin immunoprecipitation experiment) PMID:24656819; rif1-12D (amino_acid_mutation, Not assayed or wild type, Chromatin immunoprecipitation experiment) PMID:24656819; rif1-7APP1 (amino_acid_mutation, Not assayed or wild type, Chromatin immunoprecipitation experiment) PMID:24656819; 1 more
